# chemokine (C-C motif) ligand 5 binding

Organism: Sus scrofa
Source: Gene Ontology annotations
Aspect: molecular function
Evidence codes: IBA biological aspect of ancestor; IEA electronic annotation

Binding to chemokine (C-C motif) ligand 5.

Genes annotated directly (2):
- CCR1 (C-C motif chemokine receptor 1): enables, IBA; IEA
- CCR5 (C-C motif chemokine receptor 5): enables, IBA

Identifier: GO:0071791
Synonyms: CCL5 binding; RANTES binding; Regulated upon Activation, Normal T-cell Expressed, and Secreted binding
Parent terms: is a C-C chemokine binding
